Relations of Homo sapiens NDFIP2 in curated interaction databases, through Pathway Commons

NDFIP2 interacts with AQP2 (BioGRID) [PMID 28931009]; BIRC3 (BioGRID) [PMID 30948266]; CDC42 (BioGRID) [PMID 31871319]; DDAH1 (BioGRID) [PMID 33961781]; DGCR2 (BioGRID) [PMID 33961781]; EDAR (BioGRID) [PMID 33961781]; EGFR (BioGRID) [PMID 20534535]; ELAVL1 (BioGRID) [PMID 19322201]; FAM168A (BioGRID) [PMID 33961781]; FAM8A1 (IntAct/BioGRID) [PMID 28514442, 33961781]; FYN (BioGRID) [PMID 20534535]; HCST (BioGRID) [PMID 33961781]; IL20RB (BioGRID) [PMID 26186194]; IL2RG (BioGRID) [PMID 26186194]; ITCH (BioGRID/HPRD) [PMID 15252135, 20522958, 33961781]; KCNK18 (BioGRID) [PMID 33961781]; LMBR1L (BioGRID) [PMID 31073040]; LRP10 (BioGRID) [PMID 33961781]; LYN (BioGRID) [PMID 20534535]; MARCHF1 (BioGRID) [PMID 33961781]; MFSD4A (BioGRID) [PMID 33961781]; MLH1 (IntAct) [PMID 20706999]; NDFIP1 (BioGRID) [PMID 33961781]; NDUFAF1 (BioGRID) [PMID 33961781]; NEDD4 (IntAct/BioGRID/HPRD) [PMID 12050153, 12796489, 15252135, 17013377, 19343052, 19953087 and 2 more].
NDFIP2 interacts with NEDD4L (BioGRID/HPRD) [PMID 12050153, 19953087, 33961781]; NRSN1 (BioGRID) [PMID 33961781]; PKHD1 (BioGRID) [PMID 28798345]; PTEN (BioGRID) [PMID 20534535]; PTGFR (BioGRID) [PMID 26186194]; RABAC1 (BioGRID) [PMID 33961781]; RAC3 (BioGRID) [PMID 31871319]; RHOA (BioGRID) [PMID 31871319]; RHOC (BioGRID) [PMID 31871319]; RHOG (BioGRID) [PMID 31871319]; RHOU (BioGRID) [PMID 31871319]; RNF149 (BioGRID) [PMID 33961781]; SAR1B (BioGRID) [PMID 33961781]; SDHA (IntAct/BioGRID) [PMID 29128334]; SLC11A2 (BioGRID) [PMID 18776082]; SMN1 (IntAct) [PMID 32814053]; SMN2 (IntAct) [PMID 32814053]; SMURF1 (HPRD) [PMID 15252135]; SRC (BioGRID) [PMID 20534535]; TBXA2R (BioGRID) [PMID 33961781]; TMEM231 (BioGRID) [PMID 26186194, 33961781]; TMEM245 (BioGRID) [PMID 33961781]; TNIP2 (BioGRID) [PMID 27609421]; TRIM25 (BioGRID) [PMID 29117863]; TSPAN3 (IntAct/BioGRID) [PMID 26186194, 28514442].
NDFIP2 interacts with UQCRH (IntAct/BioGRID) [PMID 32296183]; WWP1 (BioGRID) [PMID 33961781]; WWP2 (BioGRID/HPRD) [PMID 15252135, 20522958, 33961781]; YAP1 (IntAct/BioGRID) [PMID 30472188, 35044719]; ZDHHC9 (BioGRID) [PMID 33961781].